Organism: Nakaseomyces glabratus CBS 138
Source: Gene Ontology annotations
Aspect: cellular component
Evidence codes: ISA sequence alignment

Genes annotated directly (1):
- IPC1 (phosphatase PAP2 family protein): part of, ISA PMID:10564728

GO term: inositol phosphoceramide synthase complex
A protein complex that possesses inositol phosphoceramide synthase activity and contains a catalytic subunit and a regulatory subunit (Aur1p and Kei1p, respectively, in Saccharomyces).
Identifier: GO:0070916
Synonyms: IPC synthase complex
Parent terms: is a transferase complex; part of Golgi apparatus
